Disease: Fetomaternal alloimmune thrombocytopenia 1
Species: Rattus norvegicus
Database: Rat Genome Database disease ontology annotations
Description: A fetomaternal alloimmune thrombocytopenia caused by the destruction of platelets in the fetus or newborn by maternal IgG antibodies to paternally-inherited variants in platelet glycoprotein IIIa (ITGB3) on chromosome 17q21.
Identifier: DOID:9009373
Synonyms: FMAIT1
Parent terms: is a Neonatal Alloimmune Thrombocytopenia
Evidence codes: ISO sequence orthology

Genes annotated directly (1):
- Itgb3 (integrin subunit beta 3): ISO from ClinVar; ISO from OMIM
